Disease: Childhood Pilocytic Astrocytoma
Species: Homo sapiens
Database: DisGeNET, all sources
UMLS: C1332995
Class: Neoplastic Process

Score 0.1 to 0.3 (2):
BRAF, KIAA1549

Score below 0.1, mostly text-mined (95):
CDKN2A, TP53, IDH1, RAF1, VEGFA, ATRX, EPHB2, FGFR1, NF1, MAPK1, PTEN, H3P10, AKT1, ERBB3, GTF2I, KRAS, CD99, PIK3CA, PIK3CB, PIK3CD, PIK3CG, MAP2K7, FAM131B, OLIG2, ZHX2,
ADM, PARP1, APOD, COL1A1, COL2A1, CRK, MAPK14, DCX, DOCK2, EGFR, ERBB2, ERBB4, ETV1, ETV5, FABP7, FCGR2A, FGFR3, FLT1, FN1, GFAP, HIF1A, HRAS, HES1, IDH2, KDR,
KIT, MATN2, MKI67, NTRK2, PBX3, ABCB1, MAPK8, PTPN11, PTPRZ1, RNASE3, S100A1, S100B, SOX2, SOX9, SOX10, SST, ZEB1, NKX2-1, TTF1, TXN, AIMP2, PROM1, GRAP2, GIT2, RAMP2,
RAMP3, AHSA1, IGF2BP3, ALDH1L1, CIT, PNKP, HEY2, RNF19A, POLDIP2, SGSM3, HIPK2, SAGE1, MIB1, COL18A1, DOCK8, DCLK3, AZIN2, ASPRV1, DACT2, GADL1
